Cell type: Inh L1 PAX6 MIR101-1, allen brain
Species: Homo sapiens
Database: Human Reference Atlas ASCT+B tables
Located in: Primary motor cortex
Organ: allen brain
References: Bakken, Trygve E et al. 2021. “Comparative Cellular Analysis of Motor Cortex in Human, Marmoset and Mouse.” Nature 598 (7879): 111–19. https://doi.org/10.1038/s41586-021-03465-8.; https://doi.org/10.1038/s41586-021-03465-8

Gene markers (2):
- RELN (reelin)
- TGFBR2 (transforming growth factor beta receptor 2)
